# AC073236.3

Organism: Homo sapiens
Source: miEAA, NPInter precursor

microRNAs (2):
hsa-mir-107, hsa-mir-6838
